DNA damage response
Arabidopsis thaliana, Gene Ontology annotations

Any process that results in a change in state or activity of a cell (in terms of movement, secretion, enzyme production, gene expression, etc.) as a result of a stimulus indicating damage to its DNA from environmental insults or errors during metabolism.

Identifier: GO:0006974
Synonyms: cellular DNA damage response; cellular response to DNA damage stimulus; response to genotoxic stress
Parent terms: is a cellular response to stress
Child terms with annotated genes: DNA repair (338); DNA damage tolerance (15); signal transduction in response to DNA damage (17); telomere maintenance in response to DNA damage (2); DNA repair-dependent chromatin remodeling (2)
Aspect: biological process
Further genes annotated only to more specific terms: 323
Evidence codes: IBA biological aspect of ancestor; IDA direct assay; IEA electronic annotation; IEP expression pattern; IGI genetic interaction; IMP mutant phenotype; ISS sequence or structural similarity

Genes annotated directly (49):
- AT5G20170 (RNA polymerase II transcription mediator): acts upstream of or within, IMP PMID:35220621
- SRP3 (serpin 3): acts upstream of or within, IEP PMID:19426562
- NBS1 (nijmegen breakage syndrome 1): involved in, IMP PMID:17672843
- HPY2 (RING/U-box superfamily protein): acts upstream of or within, IMP PMID:23426194
- AT3G27630 (cyclin-dependent kinase inhibitor SMR3-like protein): acts upstream of or within, IGI with AT1G07500 PMID:24399300; IMP PMID:24399300
- MUS81 (Restriction endonuclease, type II-like superfamily protein): involved in, IEP PMID:17696612
- SRP2 (serpin 2): acts upstream of or within, IEP PMID:19426562
- REV3 (recovery protein 3): involved in, IMP PMID:21030509; IEA
- AT2G41450 (N-acetyltransferase): acts upstream of or within, IMP PMID:36578335 | involved in, IBA
- AT3G02820 (zinc knuckle (CCHC-type) family protein): involved in, IEA; IBA
- CHR8 (chromatin remodeling 8): involved in, IEP PMID:15748650
- RPN10 (regulatory particle non-ATPase 10): acts upstream of or within, IMP PMID:12671091
- CKA3 (Protein kinase superfamily protein): acts upstream of or within, IEP PMID:22487192 | involved in, IBA
- AT1G07500 (uncharacterized protein): acts upstream of or within, IGI with AT3G27630 PMID:24399300
- MYB3R-3 (myb domain protein 3r-3): acts upstream of or within, IMP PMID:28935922
- ATM (Serine/Threonine-kinase ATM-like protein): acts upstream of or within, IMP PMID:24795278 | involved in, IMP PMID:28262819; IEA
- ATLIG4 (DNA ligase IV): acts upstream of or within, IMP PMID:12853643
- GR1: acts upstream of or within, IEP PMID:11023598
- FBL17 (RNI-like superfamily protein): acts upstream of or within, IMP PMID:32414898
- REV1 (DNA-directed DNA polymerase): acts upstream of or within, IMP PMID:15908599 | involved in, IEA
- THI1 (thiazole biosynthetic enzyme, chloroplast (ARA6) (THI1) (THI4)): acts upstream of or within, IMP PMID:9367751
- GRXS17 (thioredoxin family protein): acts upstream of or within, IMP PMID:27503603
- HKL3 (hexokinase-like 3): acts upstream of or within, IEP PMID:17234224
- TEJ (Poly (ADP-ribose) glycohydrolase (PARG)): acts upstream of or within, IMP PMID:26516022
- LUH (LEUNIG-like protein): involved in, IEP PMID:18390806
- AE7 (MIP18 family protein (DUF59)): acts upstream of or within, IMP PMID:23104832
- SNI1 (negative regulator of systemic acquired resistance (SNI1)): involved in, IMP PMID:24207055; IEA
- AT2G31580 (tRNAHis guanylyltransferase): acts upstream of or within, IMP PMID:25951176
- REV7 (DNA-binding HORMA family protein): acts upstream of or within, IMP PMID:15908599
- HEB2 (condensin-2 complex subunit H2-like protein): involved in, IMP PMID:21917552
- RFC1 (replication factor C1): acts upstream of or within, IMP PMID:20639449
- emb2411 (DNA replication helicase): acts upstream of or within, IMP PMID:26951435
- LINC4 (branched-chain amino acid aminotransferase 5 / branched-chain amino acid transaminase 5 (BCAT5);little nuclei4): acts upstream of or within, IGI with LINC2 PMID:30576929
- PARG2 (poly(ADP-ribose) glycohydrolase 2): acts upstream of or within, IMP PMID:26516022
- RECQ4A (DNA helicase (RECQl4A)): acts upstream of or within, IGI with SGD:S000004802 PMID:16146519; IMP PMID:16146519
- SEU (SEUSS transcriptional co-regulator): involved in, IEP PMID:18390806
- SUV2 (protein dimerization): acts upstream of or within, IMP PMID:19619159 | involved in, IMP PMID:19619158; IMP PMID:28556304; IEA; IBA
- AT4G02110 (transcription coactivator): acts upstream of or within, IMP PMID:36578335 | involved in, IEP PMID:36727295
- ETL1 (SNF2 domain-containing protein / helicase domain-containing protein): involved in, IEP PMID:15133154
- EMB2757 (Transducin/WD40 repeat-like superfamily protein): involved in, IDA PMID:22345493
- CKA1 (casein kinase alpha 1): acts upstream of or within, IEP PMID:22487192 | involved in, IBA
- NUDX1 (nudix hydrolase 1): acts upstream of or within, IMP PMID:17804481
- CKA2 (casein kinase II, alpha chain 2): acts upstream of or within, IEP PMID:22487192 | involved in, IBA
- UEV1D-4 (ubiquitin E2 ): acts upstream of or within, IMP PMID:18178771
- LUG (transcriptional corepressor LEUNIG): involved in, IEP PMID:18390806
- RUG3 (Regulator of chromosome condensation (RCC1) family protein): involved in, IMP PMID:28262819; IBA
- MEI1 (transcription coactivator): acts upstream of or within, ISS PMID:12904209
- AT4G03130 (BRCT domain-containing DNA repair protein): acts upstream of or within, IMP PMID:36578335 | involved in, IBA
- RECA1 (recA DNA recombination family protein): acts upstream of or within, IMP PMID:22651245

Genes annotated directly: involved in, IEA (9):
AT2G26470, AT3G14890, AT4G02485, BARD1, BRCA1, MSH6, MSH7, PARP1, PMS1

Genes annotated directly: involved in, IBA (11):
AT1G55460, AT2G03270, AT2G23070, AT3G21480, AT5G35970, AT5G44010, AT5G51795, NF-YB11, UBA 2, UBA1, UBC37
